# Srebf2 (sterol regulatory element binding factor 2)

Organism: Mus musculus
Source: TransmiR v3, ChIP-seq

Level 1: binding at a predicted promoter (4):
- mmu-mir-101c
- mmu-mir-12185
- mmu-mir-12206
- mmu-mir-21a

Level 2: binding at a promoter supported by high-throughput data (17):
mmu-mir-6998, mmu-mir-7060, mmu-mir-30d, mmu-mir-3076, mmu-mir-7045, mmu-mir-6967-2, mmu-mir-6955, mmu-mir-7116, mmu-mir-103-1, mmu-mir-3091, mmu-mir-1982, mmu-mir-33, mmu-mir-3068, mmu-mir-7029, mmu-mir-6994, mmu-mir-5114, mmu-mir-1930
